# Hemolytic uremic syndrome with DGKE deficiency

Organism: Homo sapiens
Source: Orphanet rare diseases and associated genes

A rare genetic hemolytic uremic syndrome (HUS) characterized by infantile onset of relapsing episodes of microangiopathic hemolytic anemia, thrombocytopenia, and acute kidney injury. The episodes are often preceded by viral infections. Affected individuals typically present persistent hypertension, hematuria, and proteinuria (sometimes in the nephrotic range) and develop chronic kidney disease with age.

Associated genes (1):
- DGKE (diacylglycerol kinase epsilon): disease-causing germline mutation(s) (loss of function), PMID:23542698 PMID:20301541

Identifier: ORPHA:357008
Parent terms: is a Genetic hemolytic uremic syndrome; is a Hemolytic uremic syndrome
